# sox17

Organism: Danio rerio
Source: FishEnrichr library GO Biological Process 2018
Set type: genes annotated to a Gene Ontology biological process

Genes (13):
- slc40a1 (solute carrier family 40 member 1)
- eaf1 (ELL associated factor 1)
- tmem88a (transmembrane protein 88 a)
- meis1b (Meis homeobox 1 b)
- lclat1 (lysocardiolipin acyltransferase 1)
- twsg1b (twisted gastrulation BMP signaling modulator 1b)
- gja1b (gap junction protein alpha 1b)
- tll1 (tolloid-like 1)
- hoxd4a (homeobox D4a)
- cebpa (CCAAT enhancer binding protein alpha)
- csrnp1a (cysteine and serine rich nuclear protein 1a)
- rps24 (ribosomal protein S24)
- bmi1a (BMI1 proto-oncogene, polycomb ring finger a)
